Organism: Danio rerio
Source: Gene Ontology annotations
Aspect: molecular function
Evidence codes: IBA biological aspect of ancestor; IEA electronic annotation

Genes annotated directly (3):
- glsa: enables, IEA; IBA
- glsb: enables, IEA; IBA
- gls2a: enables, IEA; IBA

Genes annotated directly: enables, IEA (4):
- gls2b
- glsl
- qrsl1 (glutaminyl-tRNA amidotransferase subunit QRSL1)
- cad (carbamoyl-phosphate synthetase 2, aspartate transcarbamylase, and dihydroorotase)

GO term: glutaminase activity
Catalysis of the reaction: L-glutamine + H2O = L-glutamate + NH4+.
Identifier: GO:0004359
Parent terms: is a hydrolase activity, acting on carbon-nitrogen (but not peptide) bonds, in linear amides
